# positive regulation of positive chemotaxis

Organism: Gallus gallus
Source: Gene Ontology annotations
Aspect: biological process
Evidence codes: IEA electronic annotation

Any process that activates or increases the frequency, rate or extent of the directed movement of a motile cell or organism towards a higher concentration in a concentration gradient of a specific chemical.

Genes annotated directly: involved in, IEA (4):
F3, KDR, NTRK3, F7

Further genes annotated to more specific terms (6):
- A0A8V0ZGI1
- IL16 (interleukin 16)
- PGF (placental growth factor)
- SCG2 (secretogranin II)
- VEGFA (vascular endothelial growth factor A)
- VEGFC (vascular endothelial growth factor C)

Identifier: GO:0050927
Synonyms: up regulation of positive chemotaxis; up-regulation of positive chemotaxis; upregulation of positive chemotaxis
Parent terms: is a positive regulation of chemotaxis; is a regulation of positive chemotaxis
Regulates: positively regulates positive chemotaxis
Child terms with annotated genes: induction of positive chemotaxis (6)
